HEPG2 LIVER TenPx02
Homo sapiens, Enrichr library CCLE Proteomics 2020

Set type: proteins with high abundance in a cell line or tissue by mass spectrometry
Resource: https://portals.broadinstitute.org/ccle

Genes (312):
A2M, ABAT, ABCC2, ABITRAM, ACADSB, ACOT2, ACOX1, ACSF2, ACSF3, ACSL5, ACSM3, ACSS3, ACVR2A, ADCY10, ADH5, ADH6, AFP, AGMAT, AGT, AGXT, AHSG, AK3, AK4, AKR1C1, AKR1C2,
AKR1C3, ALDH18A1, ALDH1B1, ALDH4A1, ALDH5A1, ALKBH1, AMBP, AMDHD1, AMT, ANKRD46, AP1AR, APOA1, APOA2, APOB, ARG2, ARHGEF10L, ARL5A, ARRB1, ARSB, ASGR1, ASGR2, ASPSCR1, ATAD2B, ATP1A2, AUH,
BCL6, BOK, BRSK2, C1GALT1, C2, C2orf72, C4A, C4BPA, C5, CCDC102B, CCL20, CD79B, CDR2, CDS2, CEACAM1, CES2, CNEP1R1, CNNM1, CNNM2, COCH, COL6A6, COQ8A, CPLX2, CPT1C, CRLF1,
CRYZ, CYP3A4, CYP3A7, DAB2IP, DACH2, DCXR, DHRS2, DMD, DNAH1, DUSP9, EARS2, EHBP1, ELOVL2, ELP1, EML4, ENPP1, ENTPD5, EZHIP, F10, F2, F7, FABP1, FAM169A, FAM171A1, FASTKD5,
FBF1, FBXO22, FCF1, FDXR, FGA, FGB, FGFR4, FGG, FGL1, FHOD3, FMO4, FMO5, FRMPD1, FXN, FZD4, GALM, GAS2, GCNT2, GGA2, GGT1, GK, GLB1, GLG1, GLTPD2, GLUD1,
GLYCTK, GMDS, GMPR2, GNG5, GPC3, GPD1, GPR158, GPT2, GREB1, HACL2, HADHA, HADHB, HDGFL2, HECW2, HEXD, HGD, HNF1A, HNF4A, HNMT, HP, HPD, HPN, HSD17B2, HSD3B7, HSPD1,
HSPE1, IBA57, IDH1, IFT122, IGFBP1, IGSF1, IQGAP2, IRAK2, IST1, ITIH2, JADE3, KCNN3, KLB, KLHDC2, LMAN1, MAN1A1, MARS2, MAST4, MAT1A, MATN3, MCEE, MED23, METAP1D, METTL17, MGAT4A,
MGME1, MINPP1, MLXIPL, MPST, MRPL22, MRPL45, MRPS2, MRPS24, MT-ND3, MTRF1L, MTTP, MUCL3, MYH15, MYOM2, MYORG, NDUFA6, NDUFAF5, NDUFAF6, NDUFAF7, NEK3, NEK8, NFAT5, NGEF, NHEJ1, NOP9,
NOXO1, NUBPL, NUDT8, ODAD2, ORM1, ORM2, PAGE2B, PAH, PCCB, PCK2, PDF, PDIA5, PEG3, PET117, PEX2, PGPEP1, PHYHIPL, PIDD1, PIP4P2, PIPOX, PLA2G12B, PLCE1, PLEKHG2, POLR3A, POLR3E,
POLR3GL, PON1, POP5, POR, PPIF, PRDM10, PREB, PROC, PRODH2, PRORP, PTCD3, PTOV1, PTP4A1, PUS10, PYCR1, QSOX2, RAB17, RASSF4, RBP4, RELN, RGN, RMND1, RPS6KA2, RPS6KA3, RPS6KA6,
RRBP1, RSL1D1, S100P, SARDH, SCFD1, SDR39U1, SEC23A, SERPINA2, SERPINA3, SERPINA5, SERPIND1, SERPINF1, SLC10A7, SLC18B1, SLC19A2, SLC25A15, SLC26A6, SLC2A1, SLC2A2, SLC38A2, SLC38A3, SLC39A14, SLC39A4, SLC6A9, SMYD1,
SMYD5, SNTB1, SORD, SP2, SPAG16, SPIRE2, SRC, SSBP3, SULT1A1, SULT2A1, TESC, TESMIN, TF, TGFBR3, TGIF2, TKFC, TMED1, TMT1A, TOP1MT, TREM1, TRIM24, TRIM71, TRMT11, TTC38, TTR,
TUFM, UGDH, UGT2A3, USP34, USP7, VARS2, WDR87, WNT10A, WRNIP1, ZCCHC3, ZNF606, ZXDB
